Pathway: capecitabine pharmacokinetics pathway
Species: Homo sapiens
Database: Rat Genome Database Pathway Ontology annotations
Description: The pathway of processing - absorption, distribution, metabolism or elimination - of capecitabine. Genetic variations can result in changes in the availability of the drug.
Identifier: PW:0002132
Parent terms: is a capecitabine drug pathway
Evidence codes: EXP inferred from experiment

Genes annotated directly: EXP from SMPDB (5):
CDA, CES1, SLC28A1, TYMP, TYMS
